IQCB1 (Homo sapiens): relations recorded in MSigDB transcription factor motif sets

IQCB1 has its expression controlled by FOXO4; POU2F1; POU3F2; SP1.